blepharocheilodontic syndrome 2
Mus musculus, Alliance of Genome Resources disease annotations

A blepharocheilodontic syndrome that has material basis in heterozygous mutation in the CTNND1 gene on chromosome 11q12.

Identifier: DOID:0080346
Synonyms: BCDS2; CTNND1-related condition
Parent terms: is a blepharocheilodontic syndrome
Evidence codes: IEA electronic annotation

Associated genes (1):
- Ctnnd1 (catenin delta 1): implicated via orthology, IEA based on CTNND1 (Hsa)
